Disease: anorexia nervosa
Species: Homo sapiens
Database: Alliance of Genome Resources disease annotations
Description: An eating disorder characterized by refusal to maintain a healthy body weight, and an obsessive fear of gaining weight due to a distorted self image.
Identifier: DOID:8689
Synonyms: AN; ANON
Parent terms: is a eating disorder
Evidence codes: IAGP association of genotype and phenotype; IDA direct assay; IEA electronic annotation; IEP expression pattern

Associated genes (4):
- AKAP6 (A-kinase anchoring protein 6): implicated, IAGP PMID:21079607
- HTR4 (5-hydroxytryptamine receptor 4): implicated via orthology, IEA based on Htr4 (Mmu)
- IGFALS (insulin like growth factor binding protein acid labile subunit): marker, IEP PMID:11248743
- NR3C1 (nuclear receptor subfamily 3 group C member 1): implicated, IDA PMID:10356629
